# D341MED CENTRAL NERVOUS SYSTEM

Organism: Homo sapiens
Source: Enrichr library Cancer Cell Line Encyclopedia
Set type: genes highly expressed in a cancer cell line relative to other lines
Resource: https://portals.broadinstitute.org/ccle/home

Genes (444):
MARCHF1, MARCHF10, SEPTIN4, AANAT, ABCC8, ABCG4, ACAP3, ACKR1, ACLY, ACSL6, ACTL6B, ADAM1A, ADAMTS13, ADGRB3, ADGRF5, AIPL1, AKAP9, AMER2, AMH, ANKDD1A, ANKRD13B, ANKRD53, ANO2, AP3B2, AQP7,
ARHGAP32, ARHGDIG, ARK2C, ARSF, ASIC1, ASMT, ATF5, ATP1A3, ATP2B2, ATP2B3, AWAT1, BARHL1, BICD1, BRD7P3, BRINP1, BRSK1, BRSK2, BSN, BTBD8, C14orf132, C18ORF21, C1QA, C6orf163, C7, CABP2,
CABP7, CABS1, CACNA1B, CACNA1G, CACNB2, CADM3, CADPS, CAMKV, CASKIN1, CATSPERG, CBLN1, CC2D2A, CCDC102B, CCDC110, CCDC13, CCDC30, CCDC60, CCDC62, CCSER1, CDH15, CDHR1, CDK5R2, CEACAM19, CELF4, CELF6,
CHGA, CHN2, CHODL, CLC, CNTN1, CNTN4, CNTNAP5, CPLX3, CRHR1, CROCC, CRTC1, CRX, CRYBG3, CSPG5, CTNND2, CUX2, CYP27B1, DAND5, DIPK2A, DIRAS2, DIRC1, DNAJC3-DT, DOK6, DOP1A, DPYD,
DSCAML1, DUSP8, DYRK1B, EBF3, EEF1A1, EEF2K, EGFEM1P, EIF2A, ELMOD1, ELOVL2, EPB41L4A-AS1, EPHA8, ESRRG, EYS, FAM184A, FAM218A, FBLL1, FBXO10, FDCSP, FGF22, FIMP1, FLACC1, FLJ33065, FREM2, FSD1L,
FZD3, GABRA5, GABRB3, GARNL3, GASK1A, GDNF, GK5, GNAO1, GNAZ, GNB3, GPRIN3, GRIK1, GRIK5, GRK4, GRM6, GSG1, HBQ1, HCN3, HDAC5, HEYL, HHATL, HPCA, HR, HS3ST4, HS3ST5,
HTR1A, IGDCC3, IGF1, IGSF11, IMPG2, INSM2, ISL2, JMY, KATNIP, KCNB2, KCNC1, KCNH6, KCNIP2, KCNIP4, KCNJ11, KCNK12, KCNN1, KCNT2, KCNV2, KIAA1614, KIF21B, KIRREL2, KLB, L1TD1, LCORL,
LDB3, LDLRAD4, LHFPL4, LHX3, LINC01122, LINC02078, LINC02210, LINC02961, LMO1, LMO3, LMOD2, LOC100128374, LOC100129195, LOC100130155, LOC100130522, LOC100190939, LOC100288122, LOC100329135, LOC100505906, LOC100506262, LOC100506267, LOC100506351, LOC100506409, LOC100506546, LOC100506548,
LOC100506776, LOC100507278, LOC100507520, LOC100507557, LOC100507652, LOC100652824, LOC100652904, LOC147670, LOC151174, LOC157627, LOC253962, LOC283038, LOC283404, LOC284276, LOC284385, LOC284440, LOC284578, LOC284600, LOC440981, LOC441204, LOC643072, LOC645188, LOC728769, LOC79015, LOC90834,
LOXL4, M1, MAB21L2, MACO1, MADCAM1, MADD, MAK, MAP6, MAST1, MATK, MCF2L2, MCTS1, MDGA2, MDN1, MEIOB, MEX3A, MGC16275, MIR4453HG, MIR99AHG, MMD2, MPP3, MRPL45, MSI1, MTCL3, MYT1,
MYT1L, NALF1, NAPB, NAV2-AS4, NDNF, NEFH, NEFL, NEFM, NEUROD1, NEUROD2, NEUROG1, NHLH1, NHLH2, NIM1K, NISCH, NKX3-2, NLGN4Y, NLK, NOA1, NOS1AP, NOX4, NPR3, NPW, NRL, NSG2,
ODAD4, OTX2, OTX2-AS1, PALMD, PAXBP1-AS1, PCARE, PCAT4, PCBP3, PCBP4, PCDH17, PCDH8, PCDHAC2, PCDHB16, PCDHB3, PCDHB9, PCSK2, PDCD2, PDE6H, PDIA2, PEG3, PEG3-AS1, PEX5L, PHF20L1, PHF21B, PHYHD1,
PHYHIPL, PKD1, PKIB, PLPPR1, PLPPR4, PLPPR5, PODXL2, POLR1HASP, POMK, POU4F2, PPFIA2, PPM1D, PRICKLE2, PRKAB2, PRKN, PRKY, PRRT1, PRRT2, PRSS12, PTCH2, QSOX2, RAB3A, RAB3GAP2, RASGEF1B, RAX2,
RBFOX1, RBFOX3, RBP3, RCOR2, RD3, REEP1, RFC1, RFPL1S, RHBDL3, RHOT1, RHOXF1, RIMBP2, RIMS2, RIMS3, RIPPLY2, RPL28, RPS6KL1, RSPH4A, RUNDC3A, RUNDC3B, S1PR5, SAMD11, SARM1, SCAMP1, SCAPER,
SCG3, SCN3B, SCRT1, SDK2, SEBOX, SEC63, SEZ6, SEZ6L, SHC2, SIRT4, SIX3, SLC13A4, SLC17A7, SLC1A7, SLC25A27, SLC35F1, SLC6A15, SLC6A16, SLC8A2, SLITRK1, SMAD9, SMARCD3, SNAP91, SNX32, SOCS7,
SORCS2, SPON1, SPTBN2, SRRM4, ST6GALNAC5, SVOP, SYCP2L, SYN1, SYNDIG1, SYP, TBC1D24, TBKBP1, TBR1, TDRD6, TDRP, TEX22, THAP2, TIGD4, TLCD3B, TLX2, TMCC2, TMEM120B, TMEM121B, TMEM132D, TMEM59L,
TMEM63C, TMEM74, TMEM91, TRIM58, TRMT9B, TRPV5, TTYH2, TULP1, UBE2QL1, UNC13A, UNC79, USH2A, USP49, VAT1L, WDFY3-AS2, WDR17, WFIKKN2, XG, XK, XKR6, XRCC4, ZDHHC22, ZFP42, ZFPM2, ZFR2,
ZHX1, ZIM2, ZNF197, ZNF204P, ZNF334, ZNF34, ZNF354C, ZNF397, ZNF471, ZNF529, ZNF536, ZNF540, ZNF555, ZNF660, ZNF677, ZNF763, ZNF781, ZNF793, ZNF835
